cel-miR-1019
Caenorhabditis elegans, TargetScan Worm 6.2

Method: predicted from conserved seed matches in 3' UTRs; 8mer sites are usually the strongest, then 7mer-m8 and 7mer-A1

Predicted targets with a conserved site (237):
rga-9 src-2 K04C2.3 F11E6.8 aho-3 F07C6.4 bre-3 hyl-2 git-1 ATPase unc-89 fln-2 unc-82 F46B6.9 bicd-1 acs-13 F26F12.4 cnnm-1 F59B10.3 sar-1 wdr-20 cwn-2 T01H3.3 ccep-97 Y32F6B.1
pqn-36 ZC487.1 T25F10.3 hst-6 C44C10.9 unc-49 hrpa-2 somi-1 rnr-1 cdc-42 gcy-19 sup-26 abu-8 ZK863.8 fli-1 Y34B4A.7 msi-1 arf-6 K01A6.6 crb-1 lgc-47 lelo-1 CC8.1 eps-8 Glutaredoxin
mig-15 lim-8 lips-6 appg-1 vha-20 T28D6.5 B0024.3 crld-1 let-805 ZC13.1 R12B2.3 glo-4 mtm-3 ZK673.1 bus-19 cah-2 nhr-216 F01G10.9 dnj-8 npp-7 rom-4 vab-2 C15C8.8 lin-14 acy-3
T01D3.3 sax-3 sahd-1 rpy-1 cas-1 lron-9 T12G3.2 parp-2 K11H12.7 hot-1 rsks-1 egl-19 wrt-9 swan-2 rpn-6.2 Y87G2A.13 W05F2.4 obr-4 vab-10 cbpl-1 ogdh-2 spin-1 shn-1 lmp-1 pqn-73
idpc-6 R07B1.9 mml-1 col-124 bus-8 fasn-1 nhr-69 efhd-1 B0393.5 F35H12.6 cdh-12 T28B11.1 lgc-31 pqn-13 syd-1 ceh-18 act-4 egg-6 puf-9 mnp-1 dnj-9 wip-1 cla-1 C05E11.3 tag-273
mdt-26 cpg-8 unc-9 hsp-60 soap-1 F56D2.3 C18C4.5 frm-7 ephx-1 jac-1 abu-12 nhr-19 F46C5.2 plpr-1 mpz-1 dpy-23 nhl-2 unc-97 F18H3.4 aaim-1 pqn-20 ZK180.5 ZC84.1 syd-9 abu-7
F52A8.1 fbn-1 R12C12.8 F49E10.2 R08A2.7 let-522 T19A5.3 C27H5.2 cdh-5 dnj-11 cbd-1 nud-2 ceh-27 mrpl-44 rib-2 sca-1 tag-275 best-24 catp-6 F39H2.3 unc-52 erm-1 mop-25.1 F53B3.3 F55D12.2
mig-38 lin-2 T26A8.4 F46C8.3 srap-1 pat-9 thk-1 C52B9.10 T24C4.5 gyg-1 cah-1 F57A8.1 ima-3 chd-7 ogt-1 col-168 hmr-1 ptp-3 nkb-1 C38H2.3 mup-4 dnj-14 asd-2 toh-1 Y54E10A.17
pat-12 B0198.2 csk-1 marg-1 D2005.6 K07H8.9 slc-25A42 C30G12.4 selt-1.1 F25B5.6 grl-23 cdh-9 mlt-9 wts-1 smk-1 W03G11.4 pptr-1 tag-321 hlh-1 exc-4 Y37D8A.16 mics-1 egl-45 C23H3.9 clu-1
tmem-24 nmy-1 F49E12.12 yap-1 thioredoxin C34F6.1 rnf-145 adh-1 che-7 grl-16 egl-10 pir-2
